cell surface
Arabidopsis thaliana, Gene Ontology annotations

The external part of the cell wall and/or plasma membrane.

Identifier: GO:0009986
Synonyms: cell associated; cell bound
Parent terms: is a cellular anatomical structure
Child terms with annotated genes: external side of plasma membrane (4); longitudinal side of cell surface (1)
Aspect: cellular component
Evidence codes: IDA direct assay; ISS sequence or structural similarity

Genes annotated directly (8):
- PAP17 (purple acid phosphatase 17): located in, ISS PMID:10504579
- CR4 (crinkly4): located in, IDA PMID:11978870
- PHOT1 (phototropin 1): located in, IDA PMID:20031918
- AT1G58220 (Homeodomain-like superfamily protein): colocalizes with, IDA PMID:30351427
- AUX1 (Transmembrane amino acid transporter family protein): located in, IDA PMID:11641271
- WAKL4 (wall associated kinase-like 4): located in, IDA PMID:16286448
- PID (Protein kinase superfamily protein): located in, IDA PMID:16731587
- PIN3 (Auxin efflux carrier family protein): located in, IDA PMID:16731587

Further genes annotated to more specific terms (4):
SDD1, COB, SOS5, ABCG11
